# oligosaccharide biosynthetic process (GO:0009312)

Organism: Danio rerio
Source: FishEnrichr library GO Biological Process GeneRIF Predicted zscore
Set type: genes predicted for the term from their co-expression with genes already linked to it

Genes (46):
abcc6a abrab agr2 aicda asic1a avpr1ab cldnb crabp2a dnaaf11 draxina egfra enpp2 fgfrl1b hsp70.3 hsp90aa1.2 ifng1r jag1b jupa ldb2a lmx1bb lum ly86 mtf1 mthfd1a mul2
notum2 nr5a1a ntn5 pdlim5a plin6 ptgdsb.1 pth4 sim1a slc4a1b smad3a smad7 smad9 sox17 tfap2c tgfb1a tmem41b tnfrsf1a tp63 twist3 twsg1a upk3b
